Organism: Drosophila melanogaster
Source: Alliance of Genome Resources disease annotations
Evidence codes: IEA electronic annotation

Associated genes (5):
- CG30016 (uncharacterized protein): implicated via orthology, IEA based on TTR (Hsa)
- Rbcn-3A (Rabconnectin-3A): implicated via orthology, IEA based on DMXL2 (Hsa)
- Rpi (Ribose-5-phosphate isomerase): implicated via orthology, IEA based on RPIA (Hsa)
- Sod2 (Superoxide dismutase 2 (Mn)): implicated via orthology, IEA based on SOD2 (Hsa)
- Spn28Dc (Serpin 28Dc): marker via orthology, IEA based on SERPINE1 (Hsa)

Further genes annotated to more specific terms (28):
- ACOX1 (acyl-CoA oxidase 1)
- Acox57D-d (acyl-Coenzyme A oxidase at 57D distal)
- Acox57D-p (acyl-Coenzyme A oxidase at 57D proximal)
- atl (atlastin)
- CCT4 (Chaperonin containing TCP1 subunit 4)
- CCT5 (Chaperonin containing TCP1 subunit 5)
- CCT7 (Chaperonin containing TCP1 subunit 7)
- CG11141 (uncharacterized protein)
- CG15111 (uncharacterized protein)
- CG4586 (uncharacterized protein)
- CtsB (Cathepsin B)
- Elp1 (Elongator complex protein 1)
- Elp3 (Elongator complex protein 3)
- Gnf1 (Germ line transcription factor 1)
- hh (hedgehog)
- HisRS (Histidyl-tRNA synthetase)
- InR (Insulin-like receptor)
- lace (lace)
- ldd (lipid droplet defective)
- Ndc1 (Nuclear division cycle 1)
- para (paralytic)
- PolG2 (DNA polymerase gamma subunit 2)
- shot (short stop)
- Sox100B (Sox100B)
- Spt-I (Serine palmitoyltransferase subunit I)
- unc-104 (uncoordinated-104)
- Wnk (Wnk kinase)
- zfh2 (Zn finger homeodomain 2)

Disease: polyneuropathy
A peripheral system disease that is characterized by damage affecting peripheral nerves (peripheral neuropathy) in roughly the same areas on both sides of the body, featuring weakness, numbness, pins-and-needles, and burning pain.
Identifier: DOID:1389
Synonyms: acquired polyneuropathies; acquired polyneuropathy; Familial Polyneuropathies; Familial Polyneuropathy; inherited polyneuropathy; motor polyneuropathies
Parent terms: is a peripheral nervous system disease
Child terms with annotated genes: hereditary sensory and autonomic neuropathy (14); 46,XY gonadal dysgenesis with minifascicular neuropathy (1); mitochondrial DNA depletion syndrome 16B (1); neurodevelopmental disorder with achalasia, polyneuropathy, and alacrima (1); PHARC syndrome (1); PCWH syndrome (1); Tangier disease (1); alcoholic neuropathy (1); sensory peripheral neuropathy (3); polyradiculoneuropathy (1); demyelinating polyneuropathy (4)
